Disease: enophthalmos
Species: Rattus norvegicus
Database: Rat Genome Database disease ontology annotations
Description: Recession of the eyeball into the orbit.
Identifier: DOID:11175
Parent terms: is a orbital disease
Evidence codes: ISO sequence orthology

Genes annotated directly (2):
- Sbds (Sbds, ribosome maturation factor): ISO from ClinVar PMID:12496757
- Chrnb2 (cholinergic receptor nicotinic beta 2 subunit): ISO from ClinVar PMID:25741868
